# megakaryocyte differentiation

Organism: Bos taurus
Source: Gene Ontology annotations
Aspect: biological process
Evidence codes: IBA biological aspect of ancestor; IEA electronic annotation; ISS sequence or structural similarity

The process in which a myeloid precursor cell acquires specializes features of a megakaryocyte.

Genes annotated directly (4):
- BLVRB (biliverdin reductase B): involved in, ISS; IEA
- CDKN2B (cyclin dependent kinase inhibitor 2B): involved in, ISS
- UBA5 (ubiquitin like modifier activating enzyme 5): involved in, IEA; ISS
- ZFPM1 (zinc finger protein, FOG family member 1): involved in, IBA

Genes annotated directly: involved in, IEA (6):
- MXRA7 (matrix remodeling associated 7)
- GATA1 (GATA binding protein 1)
- MPIG6B (megakaryocyte and platelet inhibitory receptor G6b)
- THPO (thrombopoietin)
- MAF (MAF bZIP transcription factor)
- TAL1 (TAL bHLH transcription factor 1, erythroid differentiation factor)

Further genes annotated to more specific terms (6):
- KIT (KIT proto-oncogene, receptor tyrosine kinase)
- VPS33B (VPS33B late endosome and lysosome associated)
- PIP4K2A (phosphatidylinositol-5-phosphate 4-kinase type 2 alpha)
- E1B863
- MED1 (mediator complex subunit 1)
- SH2B3 (SH2B adaptor protein 3)

Identifier: GO:0030219
Synonyms: megakaryocyte cell differentiation
Parent terms: is a myeloid cell differentiation
Child terms with annotated genes: megakaryocyte development (7)
